# Natural killer cell, Epidermis

Organism: Homo sapiens
Source: CellMarker 2.0
Tissue: Epidermis
Condition: normal

Marker genes (2):
- KIR2DL4 (killer cell immunoglobulin like receptor, two Ig domains and long cytoplasmic tail 4): experiment (PMID 34516831)
- KLRC1 (killer cell lectin like receptor C1): experiment (PMID 34516831)

Cell Ontology: CL:0000623
Papers: scRNA-seq of human vitiligo reveals complex networks of subclinical immune activation and a role for CCR5 in T reg function. Science translational medicine 2021 (PMID 34516831)
